Compound: PD169042
Species: Homo sapiens
Database: Probes & Drugs

Targets (6):
- MAOA (monoamine oxidase A): cellular pActivity 4.23
- AOC3 (amine oxidase copper containing 3): cellular pActivity 5.92
- LOX (lysyl oxidase): covalent; biochemical pActivity 5.83
- LOXL2 (lysyl oxidase like 2): covalent; biochemical pActivity 7.07; cellular pActivity 7.07
- KCNH2 (potassium voltage-gated channel subfamily H member 2): cellular pActivity 5.0
- LOXL3 (lysyl oxidase like 3): cellular pActivity 6.07
